Organism: Homo sapiens
Source: ENCODE eCLIP, as collected in the RBP Gene Set Collection v1.0
Content: genes whose RNA carries reproducible eCLIP peaks of the protein in the named cell line

Bound RNAs (550):
SCARNA5, SNORD58C, SNORD49B, PRRC2B, EHMT1, FOXRED1, RN7SKP9, FN1, CNOT6L, GAK, SEC14L1, ARL15, SNORD5, SNORD50B, SREBF2, CRTC1, AHSG, FASN, ZNF12, GP1BB, SNORD66, MLXIP, UBC, MIR612, SNORD70B,
SNORD32A, SNORD63, HDAC6, ADNP2, SNORD102, ATP6V0E1, IQCE, RPS20, APOA1, PDCD6-AHRR, RN7SKP176, DANCR, SNHG20, RPS8, SNORA74A, SCARNA7, SNORD12C, WDR43, EIF4A2, DVL1, GET4, LINC00963, SNORD57, SNORD1B, EEF1A1,
CDK8, EPIC1, SNORA32, PFKL, TFRC, SNORD1C, AGPAT3, RNU6-9, FZR1, RPL7A, ATG16L1, SNORD92, CCT6A, UBAP2, SNHG5, MATR3, SNORD98, DYNC2I1, SNORD11B, ELOF1, CNNM3, EEF1B2, PSPC1, SNORD35B, SNORD23,
GYPC, FASTKD4, NCOA1, RN7SKP291, SERPINA1, SNORA41, SNORD14A, PRPF6, SNORD14C, GUK1, CWF19L1, SBNO2, GOLGA3, RN7SKP203, SPI1, CLASP1, SNORA84, CCAR1, USP14, DDB2, FDFT1, SDF4, TMEM91, SNORD12, SNORD94,
SNORD9, SCARNA17, DKC1, FN3KRP, RHEB, GRAPL-AS1, FUS, GAS5, SNORD14E, TCF25, ALDH1A2, KPNA4, NCAPD2, DDX39B, SNORD104, SNORA79, SNORA6, SNHG32, MLLT1, TAF1D, RNU7-1, TMEM63A, SCARNA10, TMEM107, BBC3,
EIF1AX, LENG8, MAPK15, XPO4, ZNF692, RABGGTB, RAB40B, CBFA2T3, SNORD117, ZNF316, ABHD5, KIFC2, TF, PRPF39, AP1G1, C11orf24, SNORD4B, NUCLEOLIN, RPTOR, EIF4G2, TNS1, PPFIA4, SNORD34, LASP1, SERTAD2,
ARFRP1, SNORD45B, RNA5SP248, MFGE8, SNORD8, PPP1R8, SNORA22B, PHB2, PIGQ, PIP5K1C, SNORD83A, SNORD61, SPPL2B, WDR74, SNORA74B, PFKP, HNRNPA2B1, ZGPAT, SNORA58B, HBP1, TERC, PLEKHB2, SNX5, VEGFA, DYRK1A,
FBRSL1, SNORD90, snoZ196, PIEZO1, RPL3, SNORA12, SNORD4A, SNORD95, SNORD42B, PPP2CB, TRIM28, GATA2-AS1, SNORA23, DHRS3, RN7SKP148, SNORD125, C19orf48P, SNORD15B, CDC42, CKAP5, DRD4, BSG, SNORD43, RNA5SP370, SNORA71C,
SNORD65, RNU1-136P, DYNC1LI2, H4C8, KLHDC4, ANKLE2, IGF2BP3, SNORD62A, ANKRD28, ADARB1, MIR17HG, SNORA74C-2, SNORD16, SNRNP70, SNORD111, DENND4B, SNORD53, NUDT4, RNF149, EIF4A1, GP6-AS1, SEC31A, UTP18, SNORD71, MIR663AHG,
JAG2, SNORD15A, ANKRD11, HSPA9, RNASET2, SNHG4, RN7SKP130, FAM20B, SNORD84, ALDOC, RN7SKP90, KANSL2, SNORA17A, DGCR8, SNORD121A, SNORD52, SNORD42A, PPAN, MAPK8IP3, NEAT1, SNORD45C, IPO7, SREBF1, TIMM23B-AGAP6, SNORD58B,
SNORD46, LPIN1, RCC1, SNORD3A, GLUL, SLC25A39, PLEKHF2, SCARNA9, BAZ2A, SNORD53B, NOP53, PLCG2, UBAC2, CAPN15, RPS13, YPEL3, TUBB, SNORD60, SNRPB, IKZF1, SNORD58A, MC1R, RPL23, RNF44, SRP14-DT,
SNHG29, POLG-DT, EPB41L4A-AS1, SNORD14B, SNHG3, SNX29, SKIC2, SCARNA21, THAP9-AS1, RPL17, AGAP1, HSPA8, AHRR, SNORD83B, NUCB1, VPS13B, DLK1, SMG7, EIF4G1, ZFPM1, SNORD124, SNORA21B, ACTB, ALG9, SNORD118,
AGPAT4, CPSF6, TRRAP, SNORD18A, SNORD11, H3-3B, TLK1, PNPLA2, NAMPT, SNORD45A, SNORD72, CHLSN, GGA2, SCARNA1, SNORD127, SNORA5C, CCDC18-AS1, SNORD93, CXXC1, GSE1, GMPR, ATP2A3, SNORD49A, APOB, CHD3,
SCARNA2, RPS11, MICALL2, UNKL, ACADM, RPS3, SNORD88C, COX7C, NOP58, ZFAS1, IARS1, YY1AP1, KDM4B, RNU2-2, WDR4, GNL3, ASPSCR1, SNORD10, OAZ1, SNORD36C, RNF19A, SRSF5, SNORD105B, SNORA56, TIMM23B,
RPL23A, HNRNPH1, SNORA2C, MIR223HG, SNORD100, ATP5F1B, SNORD36A, SNORD96A, RPL4, NPRL3, GPX4, SNORD138, SNORD19B, SLC37A3, SNORD65B, RN7SKP79, RPL21, CEP170B, SNORD22, SNHG12, RBM14-RBM4, RPL13A, TRAF7, PCMTD2, MED24,
SNORD7, PGK1, SNHG30, OVOL2, ARID3A, NRSN2-AS1, SNORD19C, SNORD37, LIMD1-AS1, FLCN, NOP56, THRAP3, SNHG16, NOL4L, AGRN, KCNIP2, RN7SKP45, SNORA73B, TMEM14B, SNORD17, SNHG25, CEP72, SNORD28, SNORD36B, SNORD63B,
TNPO2, DCAF1, SNORD111B, NAP1L1, SNORD54, SLC35D4, UBAP2L, SNORD70, RACK1, SLC39A7, MIR3171HG, SEMA4C, SNHG7, SNORD51, C12orf57, SNORD3D, SNORD67, EXOC2, USH1G, SNHG9, TUBGCP3, NTM, SNORD121B, SF3B3, SNORD14D,
AHCTF1, CPSF1, SNORD13, SNORD82, RNVU1-14, TCF3, RPL36, SCARNA12, FADS3, PTGES3L-AARSD1, MIR3667HG, SNORD3C, INTS11, SNORD24, SNORA78, EDA, TELO2, SCARNA6, RPSA, RBMX, FOXJ3, HBG2, SNORD97, PTBP2, SENP3-EIF4A1,
NELFB, SNORD2, SNORD48, TFDP1, BAIAP2, RPL13, SNORD101, SNORA53, SNORD89, SNHG17, PDE4A, RPS12, RN7SKP255, SLC25A3, DAZAP1, LINC01138, HERC2, SNHG22, DUXAP9, SNORD1A, GTF2A1, SNHG1, SNORD105, BMP2K, UIMC1,
PHF19, CAPZB, SNORD12B, SNORD3B-1, SNORD59A, SNORD99, SNORA74D, SNORD56, GPI, PDXK, HPCAL1, RN7SKP230, SUN1, SNORD20, SNORA18, ACVR1, EZH2, RSKR, GRB10, STXBP2, RBM14, SNORA13, ATP6V1G2-DDX39B, AARSD1, PTCD3,
CCDC57, SNORA69, RPL32, SNORD91B, RPL17-C18orf32, RC3H2, PALM, SNORD18C, SEPTIN5, BRD9, TXNRD2, RN7SKP91, SCARNA16, RPL37, 5S_rRNA, NISCH, SNHG26, RETREG1, NME4, CEP295, SNORD18B, LUC7L3, SNORA75, TSR1, PPAN-P2RY11,
AP1B1, SNORA7A, CCDC91, RNH1, MIR3651, HNRNPU, ERICH1, PUM1, SNORA52, GNB1L, CHASERR, RASA3, SNRPA, RNVU1-1, FAM178B, EEF2, RPLP2, UBAC1, SNHG19, CHD8, NUP210, MIR4449, RPL39, SNORA62, SNORD91A

RNA-binding protein and cell line: AATF K562
